TFDP1 (transcription factor Dp-1)
Homo sapiens, ChEA3 tissue library, heart

Content: genes co-expressed with the factor in samples of this tissue

Co-expressed genes (300):
TOP3A, RTN3, MCMBP, ZNF217, LYN, CNOT8, UBQLN4, IKZF1, ZFYVE27, GLI1, TACC3, ZNF514, GLIPR2, SUOX, SENP6, C9orf40, ENTPD4, TIFA, PRICKLE3, GTF2A1, RAB27A, PTPN18, PFKFB4, HPSE, SPATA18,
DDX39A, ALOX15, NBPF2P, RP11-1109M24.7, CD300A, HNRNPA3P4, ST13P13, LAMTOR5P1, ADGRE3, MACO1, CCSAP, RP11-231P20.2, RP3-369A17.6, RSL24D1, OOSP1, NFAM1, PROCR, ADGRE1, RAB3GAP2, UBA7, TRA2A, PTENP1, CORO1A, SAMD9L, MIDN,
DCUN1D1, IL16, CDS2, USP15, UBE2N, DTX3L, CLC, GLRX5, SIGLEC10, TSC2, TSC1, KDM7A, TMEM87B, TLCD4, FAU, SPOPL, FGD5, MAP3K1, CLTA, PIK3AP1, SIRPA, RNF10, MGAM, ULK1, ARHGDIB,
SP2, SLCO3A1, NUMB, PPIP5K2, SORL1, MED13L, MLF2, NHLH2, KLF2, RPL7A, FCGRT, SEC62, ERBIN, ARAP1, ZNF136, NCOA3, PHF20L1, CELF2, SLC25A37, SMCHD1, CADM1, CNN2, SFT2D2, PHIP, STK38L,
FLII, FLNB, PNRC1, ADD1, KIDINS220, MACROH2A1, EP300, NIN, MAST2, FTH1P10, HERPUD1, DCLRE1B, ARHGEF40, BRPF3, ALG8, CLCN3, DCP2, CSNK2A2, APEX1, POM121C, SLBP, PPM1A, ZBTB39, RRM2, SAP130,
SRSF2, CASP2, LSM12P1, DRC2, BRAP, DYNLL1, SLC35B4, SGPL1, AADAT, RFWD3, AAAS, POM121, PRKD1, GNA13, PRIM1, SENP1, NRP2, PSTK, H2AZ1, SKA1, CSE1L, GLI2, KRT18, HASPIN, RNF4,
ZFHX2, CIT, CHAMP1, YTHDF1, NEMP1, ZNF473, CCDC77, CDC6, PIP5K1A, NKX3-1, ANKRD61, MINAR1, FOLR1, CEP72, SPDL1, ENO1P2, OR7E7P, EIF2B1, RP5-864K19.6, RP11-62J1.3, SCAF4, NUP188, ATAT1, VN1R81P, BTF3L4,
RP11-175P13.3, TP53I11, HMGXB4, DCAKD, TMC5, CTCF, PABPC1, CSRP2, GINS1, CFAP298, ZC4H2, KIF4A, DUSP12, RPL6, SYT10, PLEKHA8P1, DTYMK, URB2, DDIAS, BMPER, ELOF1, UTP14A, ATP6V0A2, ZNF280B, OTX1,
PPP1R10, CYP2T1P, RFC5, NCAPH, CPSF3, RP11-501C14.7, USP47, TET3, RHOA, POLR3C, EPHB2, DTL, RPS6P25, HEATR6, CREB3L2, ZNF93, HNRNPUL2-BSCL2, NEO1, LAPTM4B, CTNND1, HNRNPUL1, BAZ1B, FBLN7, SP1, ANAPC7,
RNF34, POLE, TFG, LYPD6, FADS1, IGF2BP1, ASIC1, GNAS, LRIG3, EZH2, RFC3, RAD51AP1, SMC1A, ESPL1, CBLN2, H2AC16, C1orf226, KANSL2, GPR19, RACGAP1, KIF23, MRM2, CBX5, CDK4, CDCA3,
ZNF134, PRDM1, BCL9, POLR3B, MAT2A, FGD6, RAN, RIOK1, ZSWIM6, DHFRP1, MARS1, CCNJ, JADE3, ACTL6A, SIMC1, TTI1, CSRNP2, WDR53, AFF2, B2M, MCM10, TBP, ZBTB49, PNN, FAM234B,
SALL1, RP11-551G24.2, CLN6, LYPD6B, RIBC2, RP11-8H2.1, DDX55, ETV5, RPS3AP34, FOXM1, GPR50, AJUBA, CLK2, PRPS1P2, ZNF746, SMARCD1, CBX1, NCOA5, DCDC2B, MED1, CCT2, CHST11, BNIP3P27, SRSF3, SEC61A2
